# oxidative RNA demethylase activity

Organism: Xenopus tropicalis
Source: Gene Ontology annotations
Aspect: molecular function
Evidence codes: IBA biological aspect of ancestor; IEA electronic annotation

Catalysis of the removal of a methyl group from one or more nucleosides within a RNA molecule involving the oxidation (i.e. electron loss) of one or more atoms.

Genes annotated directly (4):
- alkbh1 (alkB homolog 1, histone H2A dioxygenase): enables, IBA
- alkbh3 (alkB homolog 3, alpha-ketoglutarate-dependent dioxygenase): enables, IEA
- alkbh5 (alkB homolog 5, RNA demethylase): enables, IEA; IBA
- fto (FTO alpha-ketoglutarate dependent dioxygenase): enables, IEA

Identifier: GO:0035515
Synonyms: 2-oxoglutarate-dependent RNA demethylase
Parent terms: is a 2-oxoglutarate-dependent dioxygenase activity; is a demethylase activity; is a catalytic activity, acting on RNA
Child terms with annotated genes: mRNA N1-methyladenosine dioxygenase activity (1); mRNA N6-methyladenosine dioxygenase activity (2)
